# U4 snRNA binding

Organism: Sus scrofa
Source: Gene Ontology annotations
Aspect: molecular function
Evidence codes: IBA biological aspect of ancestor; IEA electronic annotation

Binding to a U4 small nuclear RNA (U4 snRNA).

Genes annotated directly (4):
- PRPF4 (pre-mRNA splicing tri-snRNP complex factor PRPF4): enables, IBA
- GEMIN5 (gem nuclear organelle associated protein 5): enables, IEA
- SART3 (spliceosome associated factor 3, U4/U6 recycling protein): enables, IEA
- PRPF31 (pre-mRNA processing factor 31): enables, IEA

Complexes and other annotated entities (134):
- lncRNA (ENSSSCG00030063092.1): enables, IEA
- lncRNA (ENSSSCG00060016540.1): enables, IEA
- U6 spliceosomal RNA (ENSSSCG00050052710.1): enables, IEA
- lncRNA (ENSSSCG00015062623.1): enables, IEA
- lncRNA (ENSSSCG00065023185.1): enables, IEA
- lncRNA (ENSSSCG00015027307.1): enables, IEA
- lncRNA (ENSSSCG00050058604.1): enables, IEA
- lncRNA (ENSSSCG00060002347.1): enables, IEA
- lncRNA (ENSSSCG00000054328.1): enables, IEA
- lncRNA (ENSSSCG00060018882.1): enables, IEA
- lncRNA (ENSSSCG00065035422.1): enables, IEA
- U6 spliceosomal RNA (ENSSSCG00070003773.1): enables, IEA
- lncRNA (ENSSSCG00035058679.1): enables, IEA
- lncRNA (ENSSSCG00005005456.1): enables, IEA
- lncRNA (ENSSSCG00065012814.1): enables, IEA
- lncRNA (ENSSSCG00055012400.1): enables, IEA
- U6 spliceosomal RNA (ENSSSCG00030041038.1): enables, IEA
- lncRNA (ENSSSCG00005034872.1): enables, IEA
- lncRNA (ENSSSCG00060035881.1): enables, IEA
- lncRNA (ENSSSCG00040074818.1): enables, IEA
- lncRNA (ENSSSCG00015070089.1): enables, IEA
- lncRNA (ENSSSCG00045020136.1): enables, IEA
- lncRNA (ENSSSCG00060060449.1): enables, IEA
- lncRNA (ENSSSCG00060075862.1): enables, IEA
- lncRNA (ENSSSCG00025008192.1): enables, IEA
- lncRNA (ENSSSCG00030069648.1): enables, IEA
- lncRNA (ENSSSCG00025021161.1): enables, IEA
- lncRNA (ENSSSCG00035062481.1): enables, IEA
- lncRNA (ENSSSCG00015021571.1): enables, IEA
- lncRNA (ENSSSCG00000054918.1): enables, IEA
- lncRNA (ENSSSCG00065035392.1): enables, IEA
- U6 spliceosomal RNA (ENSSSCG00025044780.1): enables, IEA
- lncRNA (ENSSSCG00030068798.1): enables, IEA
- lncRNA (ENSSSCG00065031701.1): enables, IEA
- lncRNA (ENSSSCG00030051929.1): enables, IEA
- lncRNA (ENSSSCG00050044530.1): enables, IEA
- lncRNA (ENSSSCG00015061716.1): enables, IEA
- lncRNA (ENSSSCG00040022104.1): enables, IEA
- lncRNA (ENSSSCG00040049974.1): enables, IEA
- lncRNA (ENSSSCG00050049618.1): enables, IEA
- lncRNA (ENSSSCG00015061671.1): enables, IEA
- lncRNA (ENSSSCG00040075295.1): enables, IEA
- lncRNA (ENSSSCG00060000388.1): enables, IEA
- lncRNA (ENSSSCG00005045051.1): enables, IEA
- lncRNA (ENSSSCG00045027355.1): enables, IEA
- lncRNA (ENSSSCG00030000389.1): enables, IEA
- lncRNA (ENSSSCG00015034663.1): enables, IEA
- lncRNA (ENSSSCG00040027102.1): enables, IEA
- lncRNA (ENSSSCG00060015419.1): enables, IEA
- lncRNA (ENSSSCG00005045357.1): enables, IEA
- lncRNA (ENSSSCG00055026543.1): enables, IEA
- lncRNA (ENSSSCG00005025331.1): enables, IEA
- lncRNA (ENSSSCG00035070067.1, ENSSSCG00065023188.1): enables, IEA
- lncRNA (ENSSSCG00000053769.1): enables, IEA
- lncRNA (ENSSSCG00060076223.1): enables, IEA
- U6 spliceosomal RNA (ENSSSCG00005000149.1): enables, IEA
- lncRNA (ENSSSCG00065042125.1): enables, IEA
- lncRNA (ENSSSCG00035039685.1, ENSSSCG00055006412.1): enables, IEA
- lncRNA (ENSSSCG00060028531.1): enables, IEA
- U6 spliceosomal RNA (ENSSSCG00040033634.1): enables, IEA
- lncRNA (ENSSSCG00030011536.1): enables, IEA
- U6 spliceosomal RNA (ENSSSCG00045025493.1): enables, IEA
- U6 spliceosomal RNA (ENSSSCG00025018598.1): enables, IEA
- lncRNA (ENSSSCG00065036477.1): enables, IEA
- lncRNA (ENSSSCG00000058691.1): enables, IEA
- lncRNA (ENSSSCG00030022483.1): enables, IEA
- lncRNA (ENSSSCG00055030067.1): enables, IEA
- lncRNA (ENSSSCG00025036077.1): enables, IEA
- lncRNA (ENSSSCG00030032385.1): enables, IEA
- lncRNA (ENSSSCG00000041715.2): enables, IEA
- U6 spliceosomal RNA (ENSSSCG00070019849.1): enables, IEA
- lncRNA (ENSSSCG00000062485.1): enables, IEA
- lncRNA (ENSSSCG00060058715.1): enables, IEA
- U6 spliceosomal RNA (ENSSSCG00040074406.1): enables, IEA
- lncRNA (ENSSSCG00030025946.1): enables, IEA
- lncRNA (ENSSSCG00060016096.1): enables, IEA
- lncRNA (ENSSSCG00030031721.1): enables, IEA
- lncRNA (ENSSSCG00025052213.1): enables, IEA
- U6 spliceosomal RNA (multiple genes): enables, IEA
- lncRNA (ENSSSCG00015024785.1): enables, IEA
- lncRNA (ENSSSCG00055014053.1): enables, IEA
- U6 spliceosomal RNA (ENSSSCG00045025799.1): enables, IEA
- U6 spliceosomal RNA (ENSSSCG00060029215.1): enables, IEA
- lncRNA (ENSSSCG00055020197.1): enables, IEA
- lncRNA (ENSSSCG00005046202.1): enables, IEA
- U6 spliceosomal RNA (ENSSSCG00005018226.1): enables, IEA
- U6 spliceosomal RNA (ENSSSCG00070004335.1): enables, IEA
- lncRNA (ENSSSCG00045005173.1): enables, IEA
- lncRNA (ENSSSCG00055017902.1): enables, IEA
- lncRNA (ENSSSCG00000057705.1): enables, IEA
- U6 spliceosomal RNA (ENSSSCG00035060990.1): enables, IEA
- lncRNA (ENSSSCG00060070377.1): enables, IEA
- lncRNA (ENSSSCG00040049956.1): enables, IEA
- lncRNA (ENSSSCG00035065859.1): enables, IEA
- lncRNA (ENSSSCG00005033860.1): enables, IEA
- lncRNA (ENSSSCG00065006718.1): enables, IEA
- lncRNA (ENSSSCG00055025204.1): enables, IEA
- U6 spliceosomal RNA (ENSSSCG00030051118.1, ENSSSCG00060047444.1): enables, IEA
- lncRNA (ENSSSCG00040049517.1): enables, IEA
- lncRNA (ENSSSCG00005013161.1): enables, IEA
- lncRNA (ENSSSCG00030013230.1): enables, IEA
- lncRNA (ENSSSCG00060075853.1): enables, IEA
- lncRNA (ENSSSCG00070011519.1): enables, IEA
- lncRNA (ENSSSCG00045026919.1): enables, IEA
- lncRNA (ENSSSCG00065073328.1): enables, IEA
- lncRNA (ENSSSCG00040036730.1): enables, IEA
- lncRNA (ENSSSCG00015040877.1): enables, IEA
- lncRNA (ENSSSCG00050048646.1): enables, IEA
- lncRNA (ENSSSCG00015066935.1): enables, IEA
- lncRNA (ENSSSCG00055007667.1): enables, IEA
- lncRNA (ENSSSCG00015054476.1): enables, IEA
- lncRNA (ENSSSCG00025055068.1): enables, IEA
- U6 spliceosomal RNA (ENSSSCG00025000132.1): enables, IEA
- lncRNA (ENSSSCG00005021448.1): enables, IEA
- lncRNA (ENSSSCG00015072363.1): enables, IEA
- U6 spliceosomal RNA (ENSSSCG00025060498.1, ENSSSCG00045014694.1): enables, IEA
- lncRNA (ENSSSCG00035062930.1): enables, IEA
- lncRNA (ENSSSCG00050040503.1): enables, IEA
- lncRNA (ENSSSCG00040012105.1): enables, IEA
- lncRNA (ENSSSCG00035033788.1): enables, IEA
- U6 spliceosomal RNA (ENSSSCG00025016274.1): enables, IEA
- U6 spliceosomal RNA (ENSSSCG00025014507.1): enables, IEA
- lncRNA (ENSSSCG00025047032.1, ENSSSCG00065072988.1): enables, IEA
- lncRNA (ENSSSCG00030053548.1): enables, IEA
- lncRNA (ENSSSCG00045021255.1): enables, IEA
- lncRNA (ENSSSCG00045036981.1): enables, IEA
- U6 spliceosomal RNA (ENSSSCG00070023242.1): enables, IEA
- U6 spliceosomal RNA (ENSSSCG00005000461.1): enables, IEA
- lncRNA (ENSSSCG00055002139.1): enables, IEA
- U6 spliceosomal RNA (ENSSSCG00005000626.1): enables, IEA
- lncRNA (ENSSSCG00000045815.1): enables, IEA
- lncRNA (ENSSSCG00035066585.1): enables, IEA
- U6 spliceosomal RNA (ENSSSCG00030071354.1): enables, IEA
- lncRNA (ENSSSCG00060003787.1): enables, IEA

Identifier: GO:0030621
Parent terms: is a snRNA binding
